Organism: Mus musculus
Source: miEAA, miRTarBase mature

microRNAs (1):
- mmu-miR-136-5p

microRNA set: Cttn
